Organism: Homo sapiens
Source: Gene Ontology annotations
Aspect: molecular function
Evidence codes: IBA biological aspect of ancestor; IEA electronic annotation; ISS sequence or structural similarity

Genes annotated directly (3):
- ACSM1 (acyl-CoA synthetase medium chain family member 1): enables, IBA; IEA
- ACSM3 (acyl-CoA synthetase medium chain family member 3): enables, IBA; IEA
- ACSM4 (acyl-CoA synthetase medium chain family member 4): enables, ISS; IBA

Genes annotated directly: enables, IBA (4):
- ACSM5 (acyl-CoA synthetase medium chain family member 5)
- ACSM2B (acyl-CoA synthetase medium chain family member 2B)
- ACSM6 (acyl-CoA synthetase medium chain family member 6)
- ACSM2A (acyl-CoA synthetase medium chain family member 2A)

Further genes annotated to more specific terms (18):
SLC27A6, ACSS2, ACSS1, ACSF3, ACSL5, ACSL4, ACSF2, SLC27A1, ACSS3, ACSL1, ACSBG1, SLC27A3, SLC27A5, SLC27A4, ACSBG2, ACSL3, ACSL6, SLC27A2

GO term: fatty acid ligase activity
Catalysis of the ligation of a fatty acid to an acceptor, coupled to the hydrolysis of ATP.
Identifier: GO:0015645
Synonyms: fatty-acid ligase activity
Parent terms: is a acid-thiol ligase activity; is a ATP-dependent activity
Child terms with annotated genes: fatty acid-CoA ligase activity (25)
